KCTD1
Homo sapiens, miEAA, NPInter mature

microRNAs (21):
hsa-miR-548u, hsa-miR-182-3p, hsa-miR-197-3p, hsa-miR-548g-3p, hsa-miR-106a-3p, hsa-miR-1246, hsa-miR-532-3p, hsa-miR-135b-3p, hsa-miR-3133, hsa-miR-186-3p, hsa-miR-539-5p, hsa-miR-524-3p, hsa-miR-520d-3p, hsa-miR-1306-3p, hsa-miR-3148, hsa-miR-1252-5p, hsa-miR-432-3p, hsa-miR-641, hsa-miR-892a, hsa-miR-135a-5p, hsa-miR-1193
